# Hypoplastic left heart syndrome

Organism: Homo sapiens
Source: Enrichr library Rare Diseases AutoRIF ARCHS4 Predictions
Set type: genes associated with a disease
Resource: https://amp.pharm.mssm.edu/geneshot/

Genes (200):
MGRN1, ALDH4A1, NPLOC4, ZSWIM8, SBF1, ADCY6, CARM1, CENPB, PPP6R2, CERS2, SMTN, RUSF1, EPHX1, PXDC1, POR, SLC41A1, AKT1S1, SEC16A, CLUH, GAA, LAMP1, TFE3, ERF, PNPLA6, ACTN1,
TBC1D9B, MOGS, DNM2, DAB2IP, EXOC7, LAMB2, ACTN4, MYO1C, MYO18A, ANO6, ABL1, SURF4, NUCB1, SMG5, STRN4, PHRF1, HDLBP, RAB35, EPAS1, BCAR1, WDR1, BOK, ESRRA, REXO1, PACS1,
LAMC1, ANKRD52, GAK, IGF2R, P4HB, TRIM8, MAPKAPK2, ANAPC2, TNS2, MGAT4B, INF2, SH3BP5L, RAB5B, SLC4A2, NEURL4, SLC12A4, LASP1, TMEM127, SPTBN1, MYH9, ZNF865, MPRIP, MAP4, FLII, PLEKHM2,
NCOR2, ATP2A2, TGOLN2, EIF4G1, CAMTA2, MAFK, BAG6, OGFR, WDR81, GRINA, ATN1, ATRN, KIF13A, NACC2, TMEM63B, UBR4, KDM5C, SIN3B, NFE2L1, TGFBR2, RRBP1, KIF1C, SRRM2, RP11-958N24.1, ARHGEF11,
MINK1, INPPL1, CNOT12, ARHGEF17, BCL9L, COL18A1, NFIC, TBC1D2B, LRP10, MGAT1, ANXA11, GNB2, RXRA, PLXNB2, TOM1L2, GANAB, ARHGEF10L, CHPF2, SKI, ATXN2L, PRR12, PBX2, CD81, DAPK3, INTS1,
DLST, SEPTIN9, PRKACA, TLN1, ILRUN, CIC, LRP1, SYNPO, SEC16B, SUPT6H, ADD1, SZRD1, SCAF1, ZNF592, CAPNS1, KHNYN, PPARD, TPCN1, TMEM184B, SBNO2, NOP9, IL13RA1, FURIN, PCNX3, ATXN7L3,
ERGIC1, ZC3H7B, DAG1, SEC61A1, AKT1, TMBIM1, MYL9, PTPN23, AP3D1, ZDHHC5, LDHD, USP19, SRCAP, PRRC2A, KIAA2013, DVL3, MFN2, H6PD, ISY1-RAB43, SH3PXD2A, NAGLU, CLPTM1, WDTC1, ECE1, PPP1R12C,
UPF1, SDF4, FBRS, GBF1, SNX33, AGPAT3, TMEM259, TNS1, PACSIN2, JCAD, CDC42BPB, APH1A, RPTOR, NID1, OGDH, SLC39A7, LRP5, TSPAN9, SLC38A10, ACIN1, NDST1, NOMO1, GPR107, TAOK2, ACADVL
